Hypertrophy
Homo sapiens, Comparative Toxicogenomics Database

Identifier: MESH:D006984

Marker or mechanism genes (14):
- AGT (angiotensinogen): PMID 12054679, 12237323, 18785976, 21071431, 24039778
- EDN1 (endothelin 1): PMID 12791704, 20177073
- AGER (advanced glycosylation end-product specific receptor): PMID 19553346
- RLN1 (relaxin 1): PMID 22028442
- TRPC6 (transient receptor potential cation channel subfamily C member 6): PMID 20177073
- MT-ATP6 (mitochondrially encoded ATP synthase 6): PMID 18273840
- MAPK1 (mitogen-activated protein kinase 1): PMID 12237323
- AHR (aryl hydrocarbon receptor): PMID 20961953
- CDKN1A (cyclin dependent kinase inhibitor 1A): PMID 27652271
- NPY (neuropeptide Y): PMID 9812770
- F2 (coagulation factor II, thrombin): PMID 26385185
- IGF2R (insulin like growth factor 2 receptor): PMID 39109785
- PTEN (phosphatase and tensin homolog): PMID 19211884
- MAPK3 (mitogen-activated protein kinase 3): PMID 12237323

Therapeutic target genes (5):
- ANGPT1 (angiopoietin 1): PMID 18502941
- CREM (cAMP responsive element modulator): PMID 12791704
- CSF3 (colony stimulating factor 3): PMID 18785976
- MT-CO1 (mitochondrially encoded cytochrome c oxidase I): PMID 20582486
- SIRT1 (sirtuin 1): PMID 23297412
